Organism: Dictyostelium discoideum
Source: Gene Ontology annotations
Aspect: molecular function
Evidence codes: IEA electronic annotation

Genes annotated directly (1):
- DDB_G0292424 (hypothetical protein): enables, IEA

GO term: biotin transmembrane transporter activity
Enables the transfer of biotin from one side of a membrane to the other. Biotin is cis-tetrahydro-2-oxothieno(3,4-d)imidazoline-4-valeric acid; the (+) enantiomer is very widely distributed in cells and serves as a carrier in a number of enzymatic beta-carboxylation reactions.
Identifier: GO:0015225
Parent terms: is a monocarboxylic acid transmembrane transporter activity; is a vitamin transmembrane transporter activity; is a sulfur compound transmembrane transporter activity
